Organism: Caenorhabditis elegans
Source: WormBase phenotype annotations

Genes whose perturbation gives this phenotype (130):
- clh-1 (CBS domain-containing protein): (allele) WBPaper00003816
- C29E6.8 (ncRNA): (allele) WBPaper00043908
- C27H5.9 (ncRNA): (allele) WBPaper00043908
- flp-7 (TPMQRSSMVRF-amide 2): (allele) WBPaper00043908
- gpa-9 (Guanine nucleotide-binding protein alpha-9 subunit): (allele) WBPaper00043908
- egl-5 (Homeobox protein egl-5): (allele) WBPaper00043908
- egl-6 (G-protein coupled receptors family 1 profile domain-containing protein): (allele) WBPaper00043908
- dop-4 (Dopamine receptor 4): (allele) WBPaper00043908
- egl-7: (allele) WBPaper00043908
- unc-108 (Ras-related protein Rab-2): (allele) WBPaper00043908
- ocr-3 (Ion transport domain-containing protein): (allele) WBPaper00043908
- egl-2 (Potassium voltage-gated channel protein eag): (allele) WBPaper00043908
- flp-33 (FMRF-Like Peptide): (allele) WBPaper00043908
- F55A8.7: (allele) WBPaper00043908
- flp-12 (FMRF-Like Peptide): (allele) WBPaper00043908
- egl-32: (allele) WBPaper00043908
- pmk-1 (Mitogen-activated protein kinase pmk-1): (allele) WBPaper00043908
- asic-2 (Degenerin-like protein asic-2): (allele) WBPaper00043908
- gpa-15 (Guanine nucleotide-binding protein alpha-15 subunit): (allele) WBPaper00043908
- T01B6.1 (uncharacterized protein): (allele) WBPaper00043908
- gpa-2 (Guanine nucleotide-binding protein alpha-2 subunit): (allele) WBPaper00043908
- egl-36 (Potassium voltage-gated channel protein egl-36): (allele) WBPaper00043908
- gpa-17 (G Protein, Alpha subunit): (allele) WBPaper00043908
- flp-20 (FMRF-Like Peptide): (allele) WBPaper00043908
- unc-6 (Netrin unc-6): (allele) WB:WBVar00142950
- gpa-6 (Guanine nucleotide-binding protein alpha-6 subunit): (allele) WBPaper00043908
- egl-46 (Transcription factor egl-46): (allele) WBPaper00043908
- trpl-2 (Ion_trans domain-containing protein): (allele) WBPaper00043908
- gpc-1 (Guanine nucleotide-binding protein subunit gamma): (allele) WBPaper00043908
- egl-9 (Hypoxia-inducible factor prolyl hydroxylase): (allele) WBPaper00043908
- egl-24: (allele) WBPaper00043908
- acr-14 (AcetylCholine Receptor): (allele) WBPaper00043908
- C15C8.6 (Serpentine Receptor, class Z): (allele) WBPaper00043908
- ocr-4 (Ion transport domain-containing protein): (allele) WBPaper00043908
- T19C4.5 (GLOBIN domain-containing protein): (allele) WBPaper00043908
- acr-21 (AcetylCholine Receptor): (allele) WBPaper00043908
- egl-42: (allele) WBPaper00043908
- lin-26 (Transcription factor lin-26): (allele) WB:WBVar00089290
- egl-15 (Myoblast growth factor receptor egl-15;receptor protein-tyrosine kinase): (allele) WBPaper00043908
- dnc-1 (Dynactin subunit 1;Dynein associated protein domain-containing protein): (allele) WBPaper00043908
- sup-9 (Two pore potassium channel protein sup-9): (allele) WBPaper00043908
- lin-39 (Homeobox protein lin-39): (allele) WBPaper00043908
- trp-1 (Transient receptor ion channel domain-containing protein;Transient-receptor-potential-like protein): (allele) WBPaper00043908
- flp-25 (FMRF-Like Peptide): (allele) WBPaper00043908
- egl-10 (Regulator of G-protein signaling egl-10): (allele) WBPaper00043908
- trpa-1 (Ion transport domain-containing protein;Transient receptor potential cation channel subfamily A member 1 homolog): (allele) WBPaper00043908
- pdl-1 (Phosphodiesterase delta-like protein): (allele) WBPaper00043908
- egl-37: (allele) WBPaper00043908
- egl-18 (Putative transcription factor egl-18): (allele) WBPaper00043908
- T19C4.12 (ncRNA): (allele) WBPaper00043908
- gpb-2 (Guanine nucleotide-binding protein subunit beta-2): (allele) WBPaper00043908
- 21ur-14233 (ncRNA): (allele) WBPaper00043908
- daf-7 (Dauer larva development regulatory growth factor daf-7): (allele) WBPaper00043908
- ser-4 (G-protein coupled receptors family 1 profile domain-containing protein): (allele) WBPaper00043908
- T19C4.19 (ncRNA): (allele) WBPaper00043908
- egl-47 (putative G-protein coupled receptor egl-47): (allele) WBPaper00043908
- gpa-1 (Guanine nucleotide-binding protein alpha-1 subunit): (allele) WBPaper00043908
- trp-4 (Ion transport domain-containing protein): (allele) WBPaper00043908
- npr-12 (G-protein coupled receptors family 1 profile domain-containing protein): (allele) WBPaper00043908
- unc-63 (Acetylcholine receptor subunit alpha-type unc-63): (allele) WBPaper00043908
- acr-19 (AcetylCholine Receptor): (allele) WBPaper00043908
- ser-7 (G-protein coupled receptors family 1 profile domain-containing protein): (allele) WBPaper00043908
- daf-3 (Smad protein daf-3): (allele) WBPaper00043908
- egl-1 (Programmed cell death activator egl-1): (allele) WBPaper00043908
- egl-21 (Carboxypeptidase E): (allele) WBPaper00043908
- F53F10.9: (allele) WBPaper00043908
- flp-16 (GQTFVRF-amide): (allele) WBPaper00043908
- unc-16 (JNK-interacting protein): (allele) WBPaper00043908
- K11G12.9 (ncRNA): (allele) WBPaper00043908
- T19C4.t1 (tRNA-Leu): (allele) WBPaper00043908
- egl-33: (allele) WBPaper00043908
- gpa-7 (Guanine nucleotide-binding protein alpha-7 subunit): (allele) WBPaper00043908
- acr-23 (Acetylcholine receptor monepantel-1;Betaine receptor acr-23): (allele) WBPaper00043908
- ser-2 (G-protein coupled receptors family 1 profile domain-containing protein;Tyramine receptor Ser-2): (allele) WBPaper00043908
- C27H5.10 (ncRNA): (allele) WBPaper00043908
- acr-2 (Acetylcholine receptor subunit beta-type acr-2): (allele) WBPaper00043908
- snf-10 (Transporter): (allele) WBPaper00043908
- egl-13 (HMG box domain-containing protein;Transcription factor egl-13): (allele) WBPaper00043908
- snf-8 (pseudo): (allele) WBPaper00043908
- unc-79 (Uncoordinated protein 79): (allele) WBPaper00043908
- C15C8.8 (uncharacterized protein): (allele) WBPaper00043908
- mir-124 (ncRNA): (allele) WBPaper00043908
- flp-18 (SVPGVLRF-amide 3): (allele) WBPaper00043908
- gar-2 (G-protein coupled receptors family 1 profile domain-containing protein;Muscarinic acetylcholine receptor gar-2): (allele) WBPaper00043908
- acr-6 (AcetylCholine Receptor): (allele) WBPaper00043908
- gpa-5 (Guanine nucleotide-binding protein alpha-5 subunit): (allele) WBPaper00043908
- egl-4 (cGMP-dependent protein kinase;cGMP-dependent protein kinase egl-4): (allele) WBPaper00043908
- egl-49: (allele) WBPaper00043908
- lov-1 (Location of vulva defective 1): (allele) WBPaper00043908
- egl-12: (allele) WBPaper00043908
- acr-10 (AcetylCholine Receptor): (allele) WBPaper00043908
- egl-44 (TEA domain-containing protein;Transcription enhancer factor-like protein egl-44): (allele) WBPaper00043908
- apb-1 (AP complex subunit beta): (allele) WBPaper00043908
- egl-23 (Potassium channel domain-containing protein): (allele) WBPaper00043908
- egl-50: (allele) WBPaper00043908
- nlp-2 (Neuropeptide-Like Protein): (allele) WBPaper00043908
- flp-21 (GLGPRPLRF-amide): (allele) WBPaper00043908
- ser-5 (G-protein coupled receptors family 1 profile domain-containing protein): (allele) WBPaper00043908
- trpa-2 (Ion_trans domain-containing protein): (allele) WBPaper00043908
- gpa-4 (Guanine nucleotide-binding protein alpha-4 subunit): (allele) WBPaper00043908
- C02D4.9 (ncRNA): (allele) WBPaper00043908
- dop-2 (Dopamine receptor 2): (allele) WBPaper00043908
- trp-2 (Transient receptor ion channel domain-containing protein): (allele) WBPaper00043908
- egl-20 (Protein Wnt): (allele) WBPaper00043908
- ins-22 (putative insulin-like peptide alpha-type 2): (allele) WBPaper00043908
- snf-11 (Transporter): (allele) WBPaper00043908
- daf-5 (Ski protein homolog): (allele) WBPaper00043908
- mod-1 (Serotonin-gated chloride channel mod-1): (allele) WBPaper00043908
- mec-10 (Degenerin mec-10): (allele) WBPaper00043908
- snf-5 (Sodium-dependent transporter snf-5): (allele) WBPaper00043908
- gpa-12 (Guanine nucleotide-binding protein alpha-12 subunit): (allele) WBPaper00043908
- T19A6.1 (PQ-loop repeat-containing protein 1): (allele) WBPaper00043908
- lev-8 (AcetylCholine Receptor): (allele) WBPaper00043908
- dat-1 (Sodium-dependent dopamine transporter): (allele) WBPaper00043908
- T19C4.17 (ncRNA): (allele) WBPaper00043908
- snf-6 (Sodium-dependent acetylcholine transporter): (allele) WBPaper00043908
- 21ur-11728 (ncRNA): (allele) WBPaper00043908
- gpa-13 (Guanine nucleotide-binding protein alpha-13 subunit): (allele) WBPaper00043908
- flp-6 (QQDSEVEREMM): (allele) WBPaper00043908
- unc-2 (Voltage-dependent calcium channel type A subunit alpha-1): (allele) WBPaper00043908
- nlp-14 (Neuropeptide-Like Protein): (allele) WBPaper00043908
- mod-5 (Transporter): (allele) WBPaper00043908
- dpy-7 (Cuticle collagen dpy-7): (allele) WBPaper00032064
- dop-3 (Dopamine receptor 3): (allele) WBPaper00043908
- gpa-14 (Guanine nucleotide-binding protein alpha-14 subunit): (allele) WBPaper00043908
- egl-40: (allele) WBPaper00043908
- syg-2 (Nephrin;Synaptogenesis protein syg-2): (allele) WBPaper00043908
- gpa-11 (Guanine nucleotide-binding protein alpha-11 subunit): (allele) WBPaper00043908
- ser-1 (G-protein coupled receptors family 1 profile domain-containing protein): (allele) WBPaper00043908
- vab-7 (Homeobox protein vab-7): (allele) WBPaper00043908

Phenotype: fat
Animals exhibit an increased girth compared to a control animal of the same developmental stage.
Identifier: WBPhenotype:0000542
Parent terms: is a body width variant
